Pathway: serotonin degradation
Species: Homo sapiens
Database: HumanCyc, ConsensusPathDB

Genes (14):
- ADH1A (alcohol dehydrogenase 1A (class I), alpha polypeptide)
- ADH1B (alcohol dehydrogenase 1B (class I), beta polypeptide)
- ADH1C (alcohol dehydrogenase 1C (class I), gamma polypeptide)
- ADH6 (alcohol dehydrogenase 6 (class V))
- ALDH2 (aldehyde dehydrogenase 2 family member)
- ALDH3A2 (aldehyde dehydrogenase 3 family member A2)
- MAOA (monoamine oxidase A)
- SLX1B (structure-specific endonuclease subunit SLX1B)
- SULT1A1 (sulfotransferase family 1A member 1)
- SULT1A2 (sulfotransferase family 1A member 2)
- SULT1A3 (sulfotransferase family 1A member 3)
- SULT1A4 (sulfotransferase family 1A member 4)
- UGT2B10 (UDP glucuronosyltransferase family 2 member B10)
- UGT2B11 (UDP glucuronosyltransferase family 2 member B11)
